# oxysterol binding (GO:0008142)

Organism: Mus musculus
Source: miEAA, GO Annotations indirect mature

microRNAs (26):
mmu-miR-466e-5p mmu-miR-155-5p mmu-miR-29c-3p mmu-miR-466d-5p mmu-miR-29a-3p mmu-miR-1894-3p mmu-miR-329-3p mmu-miR-1187 mmu-miR-1192 mmu-miR-466p-5p mmu-miR-17-5p mmu-miR-96-5p mmu-miR-29b-3p mmu-miR-495-3p mmu-miR-1970 mmu-miR-466k mmu-miR-466f-3p mmu-miR-362-3p mmu-miR-466o-3p mmu-miR-377-3p mmu-miR-30e-5p mmu-miR-599 mmu-miR-466a-5p mmu-miR-466i-5p mmu-miR-466l-5p
mmu-miR-466m-3p
